# PROX1 human tf ARCHS4 coexpression

Organism: Homo sapiens
Source: Enrichr library ARCHS4 TFs Coexp
Set type: genes whose expression correlates most with the named gene across public RNA-seq samples
Resource: http://amp.pharm.mssm.edu/archs4

Genes (299):
KCND3 PCM1 CFHR4 SERPIND1 SLC22A1 F9 F11 PCSK6 GSTO2 HES6 FMO5 DAO ANKRD18A TMPRSS6 CPE RP5-966M1.6 GCG AMACR UGT1A3 MYORG UGT2B7 RP11-453N18.1 G6PC1 TF CPN1
CSPG4P12 APOC4-APOC2 MTARC2 UGT2B4 SLC38A3 SERPINC1 SLC27A5 NR1H4 HSD17B13 PPP1R9A MBL2 C3 TSHZ2 NSF CFHR3 ABCC6 ITIH1 PON1 ADH4 SLC13A5 CYP2B6 APOC2 CFHR1 RP11-886H22.1 ORM1
RIMBP2 GCKR MSH3 SLC22A9 HPN ANG C6 MST1P2 RGS4 FETUB ABCB4 SPHAR F13B GTF2E1 AGMAT LYRM7 A1BG FAM135A FCN2 F10 LBP MTX1LP LMBRD2 ELFN1 SMLR1
UNC5CL APOA5 APCS A2M OMG F2 CAMSAP1 IRX4 ACSM5 VWA5A UCN3 ZBTB20 AGT GJB1 C2orf72 C2 EFL1 ADH6 CNKSR3 MST1L FTCD TMEM176A SERPINA4 ZDHHC4P1 PTPRN2
APOH PON3 UGT2B27P HSD11B1 CCDC186 UNC80 PEG3 XYLB ITIH3 ITIH4 KNG1 SNTG1 SERPINF2 SAA4 CSNK2A1 GYS2 GLS ST18 UGT1A4 ACSM2A DMGDH DSCAML1 ASGR1 ALB PTPN3
UROC1 APOB F5 CP AGXT BCL2L13 CFI HSPE1P9 RBM17P4 SERPINA10 ZNF717 ZNF280D ORM2 AGFG2 CADPS INHBC FAM76B AFM ABCC2 RP11-578F21.1 CYP1A2 PAH ADH1C SULT2A1 ABCG8
RP4-608O15.3 CFHR5 MST1 A1CF MTND4P20 ARG1 GYG1P1 FGL1 CPB2 HGFAC DNAJC12 C9 HRG RALGAPA1 TMEM236 ADH1A RABGAP1 DPYS SCFD2 TTR FGA MLXIPL UPB1 MOB1B RIC3
ACADSB APOC4 HPX HSD17B6 HLF CYP2E1 PLG ACOT12 GOLGA6L4 SLC22A7 HYAL1 C4B_2 ZNF780A SLCO1B1 ZNF136 RGS17 TM4SF4 ABCG5 VTN HAO1 CPN2 ACSM2B NR0B2 CNGB3 HABP2
ANKRD13C HP CYP2C8 ARL8B F7 FMO3 SLC38A4 C4BPB EPHX2 MEF2A ABAT PROC SERPINA11 CYP8B1 ANGPTL8 CHRD BMS1P9 GOLGA5 HNF4A HPR CYP3A5 C8A UGT1A1 GOPC C4BPA
LECT2 SUMO2P10 CYP2C9 MAGI1 PROZ IBTK AMBP RGN AHSG SERPINA6 F12 C8B HPD PIPOX C5 ASGR2 SERPINA1 MASP2 KLKB1 TMEM167A ANGPTL3 FARP1 UGT2B10 IGSF22 SLC30A8
BMS1P11 SEMA4G TMEM50B COL27A1 AKR1C4 MAT1A C3P1 BHMT2 RP11-536C10.3 SLC17A2 HGD ITIH2 BAAT APOF PDE6C CYP4A22 ABCB11 TAT SLC25A47 SSTR2 UNC119B CFHR2 CHDH SDHAP1 SLC2A2
GLYATL1 AOX1 TDO2 CYP4A11 RPP30 GC SERPINA3 UGT2B15 EHHADH DUSP11 RBP4 CHGB MFSD6 ATF1 UBE4B FIRRM SLC17A4 GBP7 ZKSCAN1 HAUS6P1 CTD-2165H16.3 APOM ERO1B RP4-675G8.3
